Organism: Homo sapiens
Source: Human Phenotype Ontology gene annotations

Genes with this phenotype in their diseases (7):
- BMPR1B (bone morphogenetic protein receptor type 1B): Acromesomelic dysplasia, Grebe type (ORPHA:2098, very frequent)
- GDF5 (growth differentiation factor 5): acromesomelic dysplasia 2A (OMIM:200700); Acromesomelic dysplasia, Grebe type (ORPHA:2098, very frequent)
- PLXND1 (plexin D1): Moebius syndrome (ORPHA:570, occasional)
- REV3L (REV3 like, DNA directed polymerase zeta catalytic subunit): Moebius syndrome (ORPHA:570, occasional)
- ROR2 (ROR family WNT receptor 2): autosomal recessive Robinow syndrome (OMIM:268310)
- TP63 (tumor protein p63): split hand-foot malformation 4 (OMIM:605289)
- WNT7A (Wnt family member 7A): phocomelia, Schinzel type (OMIM:276820, frequent); Fuhrmann syndrome (OMIM:228930, frequent)

Further genes annotated to more specific terms (145):
- ACVR1 (activin A receptor type 1)
- ADAMTSL2 (ADAMTS like 2)
- ANAPC1 (anaphase promoting complex subunit 1)
- ARID2 (AT-rich interaction domain 2)
- ASXL2 (ASXL transcriptional regulator 2)
- B3GALT6 (beta-1,3-galactosyltransferase 6)
- B3GLCT (beta 3-glucosyltransferase)
- BGN (biglycan)
- BMP2 (bone morphogenetic protein 2)
- BNIP1 (BCL2 interacting protein 1)
- BPNT2 (3'(2'), 5'-bisphosphate nucleotidase 2)
- BRD4 (bromodomain containing 4)
- CANT1 (calcium activated nucleotidase 1)
- CCN2 (cellular communication network factor 2)
- CD96 (CD96 molecule)
- CHST3 (carbohydrate sulfotransferase 3)
- CHSY1 (chondroitin sulfate synthase 1)
- CLDN16 (claudin 16)
- COG4 (component of oligomeric golgi complex 4)
- COL11A2 (collagen type XI alpha 2 chain)
- COL2A1 (collagen type II alpha 1 chain)
- COL9A1 (collagen type IX alpha 1 chain)
- COL9A3 (collagen type IX alpha 3 chain)
- COMP (cartilage oligomeric matrix protein)
- CWC27 (CWC27 spliceosome associated cyclophilin)
- DCHS1 (dachsous cadherin-related 1)
- DDR2 (discoidin domain receptor tyrosine kinase 2)
- DLK1 (delta like non-canonical Notch ligand 1)
- DNA2 (DNA replication helicase/nuclease 2)
- DNMT3A (DNA methyltransferase 3 alpha)
- DONSON (DNA replication fork stabilization factor DONSON)
- DYM (dymeclin)
- EIF4A3 (eukaryotic translation initiation factor 4A3)
- ERI1 (exoribonuclease 1)
- EXT1 (exostosin glycosyltransferase 1)
- EXT2 (exostosin glycosyltransferase 2)
- EXTL3 (exostosin like glycosyltransferase 3)
- FANCD2 (FA complementation group D2)
- FANCI (FA complementation group I)
- FAT4 (FAT atypical cadherin 4)
- FBN1 (fibrillin 1)
- FBXL3 (F-box and leucine rich repeat protein 3)
- FERMT1 (FERM domain containing kindlin 1)
- FGF16 (fibroblast growth factor 16)
- FGFR1 (fibroblast growth factor receptor 1)
- FIG4 (FIG4 phosphoinositide 5-phosphatase)
- FLNA (filamin A)
- FLNB (filamin B)
- FZD2 (frizzled class receptor 2)
- GLI3 (GLI family zinc finger 3)
- GNAS (GNAS complex locus)
- GNAS-AS1 (GNAS antisense RNA 1)
- GPX4 (glutathione peroxidase 4)
- HDAC4 (histone deacetylase 4)
- HDAC8 (histone deacetylase 8)
- HHAT (hedgehog acyltransferase)
- HOXA13 (homeobox A13)
- HOXD13 (homeobox D13)
- IFT52 (intraflagellar transport 52)
- IFT80 (intraflagellar transport 80)
- IHH (Indian hedgehog signaling molecule)
- INPPL1 (inositol polyphosphate phosphatase like 1)
- KCNJ2 (potassium inwardly rectifying channel subfamily J member 2)
- KNSTRN (kinetochore localized astrin (SPAG5) binding protein)
- LAMA5 (laminin subunit alpha 5)
- LBR (lamin B receptor)
- LEF1 (lymphoid enhancer binding factor 1)
- LMBR1 (limb development membrane protein 1)
- LONP1 (lon peptidase 1, mitochondrial)
- LTBP3 (latent transforming growth factor beta binding protein 3)
- MAP3K7 (mitogen-activated protein kinase kinase kinase 7)
- MATN3 (matrilin 3)
- MAU2 (MAU2 sister chromatid cohesion factor)
- MEG3 (maternally expressed 3)
- MEGF8 (multiple EGF like domains 8)
- MYSM1 (Myb like, SWIRM and MPN domains 1)
- NHS (NHS actin remodeling regulator)
- NIPBL (NIPBL cohesin loading factor)
- NOG (noggin)
- NPR2 (natriuretic peptide receptor 2)
- NSDHL (NAD(P) dependent 3-beta-hydroxysteroid dehydrogenase NSDHL)
- P3H1 (prolyl 3-hydroxylase 1)
- PCNT (pericentrin)
- PCYT1A (phosphate cytidylyltransferase 1A, choline)
- PDE3A (phosphodiesterase 3A)
- PDE4D (phosphodiesterase 4D)
- PEX7 (peroxisomal biogenesis factor 7)
- PHYH (phytanoyl-CoA 2-hydroxylase)
- PIGB (phosphatidylinositol glycan anchor biosynthesis class B)
- PIGS (phosphatidylinositol glycan anchor biosynthesis class S)
- PIK3CD (phosphatidylinositol-4,5-bisphosphate 3-kinase catalytic subunit delta)
- POC1A (POC1 centriolar protein A)
- POR (cytochrome p450 oxidoreductase)
- PORCN (porcupine O-acyltransferase)
- PPOX (protoporphyrinogen oxidase)
- PRKAR1A (protein kinase cAMP-dependent type I regulatory subunit alpha)
- PRKG2 (protein kinase cGMP-dependent 2)
- PRMT7 (protein arginine methyltransferase 7)
- PTBP1 (polypyrimidine tract binding protein 1)
- PTCH1 (patched 1)
- PTH1R (parathyroid hormone 1 receptor)
- PTHLH (parathyroid hormone like hormone)
- RAB23 (RAB23, member RAS oncogene family)
- RAB33B (RAB33B, member RAS oncogene family)
- RAB3GAP2 (RAB3 GTPase activating non-catalytic protein subunit 2)
- RAD21 (RAD21 cohesin complex component)
- RECQL4 (RecQ like helicase 4)
- RIPK4 (receptor interacting serine/threonine kinase 4)
- RMP64 (ribonuclease MRP subunit p64)
- RMRP (RNA component of mitochondrial RNA processing endoribonuclease)
- RNU4ATAC (RNA, U4atac small nuclear)
- ROBO1 (roundabout guidance receptor 1)
- RPS6KA3 (ribosomal protein S6 kinase A3)
- RSPRY1 (ring finger and SPRY domain containing 1)
- RTL1 (retrotransposon Gag like 1)
- RUNX2 (RUNX family transcription factor 2)
- SALL4 (spalt like transcription factor 4)
- SETBP1 (SET binding protein 1)
- SF3B4 (splicing factor 3b subunit 4)
- SHH (sonic hedgehog signaling molecule)
- SHOX (SHOX homeobox)
- SIL1 (SIL1 nucleotide exchange factor)
- SLC26A2 (solute carrier family 26 member 2)
- SLC39A13 (solute carrier family 39 member 13)
- SMARCA2 (SWI/SNF related BAF chromatin remodeling complex subunit ATPase 2)
- SMC1A (structural maintenance of chromosomes 1A)
- SMC3 (structural maintenance of chromosomes 3)
- SOX9 (SRY-box transcription factor 9)
- SRCAP (Snf2 related CREBBP activator protein)
- SRY (sex determining region Y)
- STX16 (syntaxin 16)
- SVBP (small vasohibin binding protein)
- TBX3 (T-box transcription factor 3)
- TBX5 (T-box transcription factor 5)
- TGDS (TDP-glucose 4,6-dehydratase)
- TOP2B (DNA topoisomerase II beta)
- TRIO (trio Rho guanine nucleotide exchange factor)
- TRIP11 (thyroid hormone receptor interactor 11)
- TRPS1 (transcriptional repressor GATA binding 1)
- TWIST2 (twist family bHLH transcription factor 2)
- VAC14 (VAC14 component of PIKFYVE complex)
- VPS13B (vacuolar protein sorting 13 homolog B)
- VPS35L (VPS35 endosomal protein sorting factor like)
- XRCC2 (X-ray repair cross complementing 2)
- XYLT1 (xylosyltransferase 1)

Phenotype: Aplasia/Hypoplasia involving the metacarpal bones
Aplasia or Hypoplasia affecting the metacarpal bones.
Identifier: HP:0005914
Synonyms: Absent or hypoplastic metacarpals; Absent/small long bones of hand; Absent/underdeveloped long bones of hand; Aplastic/hypoplastic metacarpals; Hypoplastic metacarpals; Hypoplastic/absent metacarpal bones
Parent terms: is a Abnormal metacarpal morphology; is a Aplasia/hypoplasia involving bones of the hand
Child terms with annotated genes: Aplasia/Hypoplasia of the 1st metacarpal (38); Aplasia/Hypoplasia of the 2nd metacarpal (5); Aplasia/Hypoplasia of the 3rd metacarpal (5); Aplasia/Hypoplasia of the 4th metacarpal (21); Aplasia/Hypoplasia of the 5th metacarpal (16); Aplasia of metacarpal bones (12); Short metacarpal (139)
